ubiquitin-protein transferase activity
Candida dubliniensis CD36, Gene Ontology annotations

Catalysis of the transfer of ubiquitin from one protein to another via the reaction X-Ub + Y = Y-Ub + X, where both X-Ub and Y-Ub are covalent linkages.

Identifier: GO:0004842
Parent terms: is a ubiquitin-like protein transferase activity
Child terms with annotated genes: ubiquitin protein ligase activity (17); ubiquitin conjugating enzyme activity (5)
Aspect: molecular function
Evidence codes: IEA electronic annotation

Genes annotated directly: enables, IEA (11):
- BRE1 (E3 ubiquitin-protein ligase)
- CD36_04300 (ubiquitin-protein ligase)
- CD36_13140 (E3 ubiquitin-protein ligase)
- CD36_26160 (putative ubiquitin-protein ligase)
- CD36_40560 (ubiquitin-ubiquitin ligase)
- CD36_44910 (uncharacterized protein)
- CD36_84360 (putative E3 ubiquitin-protein ligase)
- CD36_84750 (RBR-type E3 ubiquitin transferase)
- CD36_84950 (ubiquitin-ubiquitin ligase)
- CD36_85780 (glucose-induced degradation complex subunit)
- NOT4 (CCR4-NOT core ubiquitin-protein ligase subunit)

Further genes annotated to more specific terms (19):
- CD36_11830 (E2 ubiquitin-conjugating protein)
- CD36_29690 (uncharacterized protein)
- CD36_31960 (E3 ubiquitin-protein ligase)
- CD36_34665 (E2 ubiquitin-conjugating protein)
- CD36_34910 (phosphatidylinositol-3-phosphate-binding ubiquitin-protein ligase)
- CD36_42830 (putative ubiquitin-protein ligase)
- CD36_50560 (E2 ubiquitin-conjugating protein)
- CD36_54400 (uncharacterized protein)
- CD36_60210 (ubiquitin-conjugating protein)
- CD36_65200 (ubiquitin-protein ligase)
- CD36_85970 (uncharacterized protein)
- CD36_87390 (E3 ubiquitin-protein ligase)
- HRT1 (SCF ubiquitin ligase complex subunit)
- RAD18 (E3 ubiquitin-protein ligase)
- RAD5 (DNA helicase)
- RAD6 (E2 ubiquitin-conjugating protein)
- TRY3 (Try3p)
- UBC4 (E2 ubiquitin-conjugating protein)
- UBR1 (E3 ubiquitin-protein ligase)
